Organism: Homo sapiens
Source: Harmonizome dataset HMDB Metabolites of Enzymes
Set type: metabolite
Association: protein-metabolite associations by manual literature curation
Measurement: association by literature curation

Genes (34):
APOA1, APOA4, APOA5, APOB, APOC3, APOE, CD36, CEL, CES1, CETP, CPT1A, CPT1B, CPT2, DGAT1, DGAT2, LIPA, LIPC, LIPE, LIPF, LIPG, LPL, MGLL, MOGAT1, MOGAT2, MOGAT3,
MTTP, P4HB, PLB1, PNLIP, PNLIPRP1, PNLIPRP2, PNPLA3, PNPLA4, SLC27A1

Set: TG(14:1(9Z)/20:2n6/22:5(7Z,10Z,13Z,16Z,19Z))
Link: http://www.hmdb.ca/metabolites/HMDB48135
